Rad17 RFC-like complex
Macaca mulatta, Gene Ontology annotations

A pentameric protein complex related to replication factor C, which loads a trimeric complex of checkpoint proteins (known as the checkpoint clamp or 9-1-1 complex) onto DNA at damage sites; functions in DNA damage cell cycle checkpoints. In Schizosaccharomyces pombe the subunits are known as Rad17, Rfc2, Rfc3, Rfc4, and Rfc5, while in Saccharomyces cerevisiae the subunits are known as Rad24p, Rfc2p, Rfc3p, Rfc4p, and Rfc5p.

Identifier: GO:0031389
Synonyms: Rad17-RFC; Rad17-RLC; Rad24p RFC-like complex; RFC (Rad17)
Parent terms: is a protein-containing complex; part of chromosome
Aspect: cellular component
Evidence codes: IBA biological aspect of ancestor; IEA electronic annotation

Genes annotated directly (1):
- RAD17 (RAD17 checkpoint clamp loader component): part of, IEA; IBA

Genes annotated directly: part of, IEA (4):
RFC2, RFC3, RFC4, RFC5
